positive regulation of canonical NF-kappaB signal transduction
Homo sapiens, Gene Ontology annotations

Any process that activates or increases the frequency, rate or extent of a canonical NF-kappaB signaling cascade.

Identifier: GO:0043123
Synonyms: activation of I-kappaB kinase/NF-kappaB cascade; positive regulation of I-kappaB kinase/NF-kappaB cascade; positive regulation of I-kappaB kinase/NF-kappaB signaling; up regulation of I-kappaB kinase/NF-kappaB cascade; up-regulation of I-kappaB kinase/NF-kappaB cascade; upregulation of I-kappaB kinase/NF-kappaB cascade
Parent terms: is a regulation of canonical NF-kappaB signal transduction; is a positive regulation of intracellular signal transduction
Regulates: positively regulates canonical NF-kappaB signal transduction
Aspect: biological process
Evidence codes: HMP high-throughput mutant phenotype; IBA biological aspect of ancestor; IC inferred by curator; IDA direct assay; IEA electronic annotation; IEP expression pattern; IGI genetic interaction; IMP mutant phenotype; ISS sequence or structural similarity; NAS non-traceable author statement; TAS traceable author statement

Genes annotated directly (202):
- RHOA: involved in, IEP PMID:12761501; IMP (occurs in brain microvascular endothelial cell) PMID:25515214
- NDFIP2: involved in, HMP PMID:12761501
- TRIM62: involved in, IDA PMID:23077300; IBA
- WLS: involved in, ISS
- ZDHHC13: involved in, HMP PMID:12761501
- TICAM2 (TIR domain containing adaptor molecule 2): involved in, HMP PMID:12761501; IBA
- TNFSF14: involved in, NAS PMID:34445397; IBA
- TSPAN6: involved in, HMP PMID:12761501
- MIB2: involved in, HMP PMID:12761501
- PRL: involved in, IDA (part of prolactin signaling pathway; occurs in endothelial cell of umbilical vein) PMID:23619365
- UNC5CL: acts upstream of or within, IDA PMID:22158417 | involved in, IBA; IEA
- VEGFA: involved in, NAS (part of vascular endothelial growth factor signaling pathway; occurs in endothelial cell of umbilical vein) PMID:23878390
- GAPDH: involved in, IDA PMID:23332158
- IRAK1BP1: involved in, IEA; ISS
- ADIPOQ: involved in, ISS
- PRKD1: involved in, IMP PMID:12505989
- PPM1A: involved in, HMP PMID:12761501
- CCL19: involved in, IDA PMID:15059845
- TRIM32: involved in, IDA PMID:23077300; ISS; IEA
- LPAR1: involved in, IEP PMID:12761501
- PELI2: involved in, IDA PMID:38917796; TAS
- MIER1: involved in, HMP PMID:12761501
- ALPK1: involved in, IDA PMID:28222186; IDA PMID:28877472; IDA PMID:30111836
- BTK: involved in, TAS PMID:19290921
- TRAF6 (TNF receptor associated factor 6): acts upstream of or within, IDA PMID:26458771 | involved in, IDA PMID:11751921; IMP (part of tumor necrosis factor-mediated signaling pathway) PMID:12296995; IDA PMID:15492226; IDA PMID:16378096; 6 more
- TRIM8: involved in, IDA PMID:23077300
- MTDH (metadherin): involved in, IDA PMID:16452207; IDA PMID:18316612; IEA
- F2R: involved in, IEP PMID:12761501
- IL1B: acts upstream of, IDA (occurs in aortic endothelial cell) PMID:25327529; IDA (part of positive regulation of gene expression) PMID:26020802 | involved in, IDA (part of interleukin-1-mediated signaling pathway) PMID:10383454; IDA PMID:10383454; IDA (part of interleukin-1-mediated signaling pathway) PMID:12958148; IMP (occurs in endothelial cell of umbilical vein; part of positive regulation of phagocytosis) PMID:18201371; 3 more
- TRAF3IP2: involved in, IEP PMID:12761501; IBA
- S100A12 (S100 calcium binding protein A12): involved in, IDA PMID:15033494; IBA
- TLR4 (toll like receptor 4): acts upstream of, IMP PMID:30233718 | involved in, IDA (part of positive regulation of cytokine production involved in inflammatory response) PMID:16968406; IDA PMID:19740627; IGI with APP, CD36, TLR6 PMID:20037584; IGI with CD36, TLR6 (occurs in macrophage; positively regulates leukocyte activation involved in inflammatory response; part of cellular response to low-density lipoprotein particle stimulus) PMID:20037584; 1 more
- ZC3HAV1: involved in, IMP PMID:21102435
- CASP1: involved in, IEP PMID:12761501; IMP PMID:15383541
- NEK6: involved in, HMP PMID:12761501
- ERC1: involved in, IDA PMID:15218148
- STAT3: involved in, ISS (has input RELA; positively regulates interleukin-6 production; occurs in brain pericyte); IEA
- IKBKE (inhibitor of nuclear factor kappa B kinase subunit epsilon): involved in, IDA PMID:10882136; IEP PMID:12761501; IDA PMID:16840782; IDA PMID:19481526; 5 more
- TAB2: involved in, IEP PMID:12761501; IDA PMID:15327770; IDA (part of defense response to bacterium) PMID:18079694; IDA PMID:22158122; 2 more
- CD40: involved in, IEP PMID:12761501; IMP (part of CD40 signaling pathway) PMID:21410936
- BRD4: involved in, IDA PMID:19103749
- STING1: involved in, IDA PMID:31659299; IDA PMID:32268090; IDA PMID:38917796; IDA PMID:39262777; 3 more
- MAP3K3: involved in, IEP PMID:12761501
- IRAK1: acts upstream of or within, IMP PMID:22158417 | involved in, TAS; IBA; IEA
- JMJD8: involved in, IMP PMID:27671354
- EIF2AK2: involved in, IDA PMID:15121867
- CC2D1A: involved in, HMP PMID:12761501
- DHX15: involved in, IDA PMID:24990078
- INAVA: involved in, IMP PMID:28436939
- LGALS9: involved in, HMP PMID:12761501
- UBE2V1: involved in, IMP PMID:16129784
- NAMPT: acts upstream of, IDA (part of inflammatory response; occurs in aortic smooth muscle cell) PMID:19727662
- LTF: involved in, IDA (occurs in fibroblast) PMID:20345905
- DDRGK1: involved in, IMP (part of cellular response to tumor necrosis factor; has input RELA) PMID:23675531
- TFRC: involved in, IMP (occurs in epithelial cell) PMID:23016877
- IL1A: involved in, NAS PMID:33482337; IBA
- FASLG: involved in, IEP PMID:12761501; IBA
- F2RL1: involved in, IDA PMID:11413129
- HUWE1: involved in, IDA PMID:27746020
- TLR8 (toll like receptor 8): involved in, IDA PMID:12032557; IEA
- TICAM1: involved in, HMP PMID:12761501; IMP PMID:14982987; ISS; IBA; 1 more
- PPP5C: involved in, HMP PMID:12761501
- NUP62: involved in, IDA PMID:10356400
- BCL10: involved in, IDA PMID:10400625; IEP PMID:12761501; IDA PMID:14695475; IDA PMID:18287044; 3 more
- C18orf32: involved in, HMP PMID:12761501
- IFIT5: involved in, IMP PMID:26334375
- SLC35B2 (solute carrier family 35 member B2): involved in, HMP PMID:12761501
- CASP8: involved in, IEP PMID:12761501; IMP PMID:12884866
- MAP3K13: involved in, IDA PMID:12492477
- FBXW11 (F-box and WD repeat domain containing 11): involved in, IDA PMID:10644755
- CCDC22: involved in, IMP PMID:23563313
- FLNA: involved in, HMP PMID:12761501
- FKBP1A (FKBP prolyl isomerase 1A): involved in, HMP PMID:12761501
- TGFB1: involved in, IMP (part of transforming growth factor beta receptor signaling pathway; causally upstream of positive regulation of interleukin-6 production) PMID:25196641
- INS: involved in, IDA (occurs in aortic smooth muscle cell; part of insulin receptor signaling pathway) PMID:19727662
- TRAF2: acts upstream of or within, IDA PMID:26458771 | involved in, IMP (part of tumor necrosis factor-mediated signaling pathway) PMID:12296995; IMP PMID:15121867; IDA PMID:29581234; IBA; 1 more
- IKBKB: involved in, IDA (has input NFKBIA) PMID:12656673; IMP PMID:30337470; IDA PMID:9346484; IBA
- CARD9: involved in, IEP PMID:11053425; IBA
- GPHRA: involved in, HMP PMID:12761501
- AKAP13 (A-kinase anchoring protein 13): involved in, IMP PMID:23090968; IBA
- RBX1: involved in, IDA PMID:10644755
- TMEM9B: involved in, HMP PMID:12761501
- BIRC2: involved in, IEP PMID:12761501; IEA
- ANKRD17: involved in, IDA PMID:22328336
- CASP10: involved in, IMP PMID:12884866
- PBLD: involved in, IDA PMID:39779683
- CCR7: involved in, IC PMID:15059845
- EDA2R: involved in, IDA PMID:11039935; IEA
- CHUK: involved in, IDA (has input NFKBIA) PMID:12656673; IMP PMID:23487264; IBA
- TNFRSF10B: involved in, IEP PMID:12761501
- LAMTOR5: involved in, IDA PMID:21343296
- CARD16: involved in, IDA PMID:11536016; IDA PMID:15383541
- UBD (ubiquitin like modifier D): involved in, IMP PMID:19959714; IBA; IEA
- PIM2: involved in, ISS; IBA; IEA
- TLR9: involved in, IDA (occurs in intestinal epithelial cell) PMID:17128265; IDA PMID:19740627; IEA
- IKBKG: acts upstream of or within, IDA PMID:17702576 | involved in, IDA PMID:18287044; IDA PMID:27777308; IDA (part of defense response to bacterium) PMID:27777308; IBA
- S100A13: involved in, IDA PMID:15033494; IBA
- XIAP: involved in, IDA PMID:19667203; IDA PMID:22607974
- TFG: involved in, HMP PMID:12761501
- LGALS1: involved in, HMP PMID:12761501
- S100B: involved in, IDA PMID:15033494; IBA
- IL1RAP: involved in, IDA PMID:10383454; NAS PMID:33482337
- CX3CR1: involved in, ISS (occurs in hippocampal neuron)
- NR2C2 (nuclear receptor subfamily 2 group C member 2): involved in, IMP (part of tumor necrosis factor-mediated signaling pathway) PMID:12296995
- MID2: involved in, IDA PMID:23077300
- LURAP1: involved in, IDA PMID:21048106; IEA; IBA
- TLR7: involved in, IDA PMID:12032557; IDA PMID:19740627; IEA
- TRIM38: involved in, HMP PMID:12761501; IDA PMID:23077300; IBA
- RHOC: involved in, HMP PMID:12761501
- MALT1: involved in, HMP PMID:12761501; IMP PMID:18223652; IBA; IEA
- APOL3: involved in, HMP PMID:12761501
- TRIM13: involved in, HMP PMID:12761501; IDA PMID:23077300; IBA
- BST2: involved in, HMP PMID:12761501
- PLEKHG5: involved in, HMP PMID:12761501
- TNFSF11: involved in, IBA; IEA
- MAP3K7: involved in, IDA (part of defense response to bacterium) PMID:11460167; IMP PMID:14982987; IBA; IEA
- TLR6: acts upstream of or within, IDA PMID:10231569 | involved in, IGI with TLR4, APP, CD36 PMID:20037584; IGI with TLR4, CD36 (occurs in macrophage; positively regulates leukocyte activation involved in inflammatory response; part of cellular response to low-density lipoprotein particle stimulus) PMID:20037584
- IL1R1 (interleukin 1 receptor type 1): involved in, IDA PMID:10383454; IMP (part of interleukin-1-mediated signaling pathway) PMID:10383454; NAS PMID:33482337
- FLOT1: involved in, IMP PMID:23319823
- TNIP2: involved in, IDA PMID:21784860; IBA
- SLCO3A1: involved in, IMP (occurs in kidney epithelial cell) PMID:24945726
- NFAT5: involved in, IMP (occurs in brain microvascular endothelial cell) PMID:25515214
- TMED4 (transmembrane p24 trafficking protein 4): involved in, HMP PMID:12761501
- SLC20A1: involved in, HMP PMID:12761501
- NDFIP1: involved in, HMP PMID:12761501
- ATP2C1: involved in, HMP PMID:12761501
- TNFRSF1A: involved in, IEP PMID:12761501; IEA
- LTBR: involved in, IEP PMID:12761501; NAS PMID:34445397; IEA; IBA
- NOD2: acts upstream of or within, IDA PMID:12527755 | involved in, IDA PMID:11087742; IDA PMID:11385577; IDA PMID:12514169; IDA PMID:12626759; 7 more
- RIPK2: acts upstream of or within, IDA PMID:10329646 | involved in, IBA; IEA
- LIMS1: involved in, IMP (occurs in corneal epithelial cell; happens during tumor necrosis factor-mediated signaling pathway) PMID:21343177
- PLCG2: involved in, ISS (has input NFKB2; occurs in hepatocyte; part of positive regulation of cell cycle G1/S phase transition)
- RNF31: involved in, IDA PMID:19136968; IDA PMID:21455173; IDA PMID:23806334; IDA (part of defense response to bacterium) PMID:23806334; 2 more
- REL: involved in, IEP PMID:12761501; IEA
- PRDX3: involved in, IDA PMID:12492477
- TLR3: involved in, IDA PMID:19740627; IEA
- SLC44A2 (solute carrier family 44 member 2 (CTL2 blood group)): involved in, HMP PMID:12761501
- TRIM25 (tripartite motif containing 25): involved in, IDA PMID:23077300
- TMEM101: involved in, HMP PMID:12761501
- HSPA1B (heat shock protein family A (Hsp70) member 1B): involved in, IMP (happens during response to muramyl dipeptide; occurs in colon epithelial cell; happens during cellular response to tumor necrosis factor) PMID:24790089; IEA
- PRKN: involved in, IDA PMID:17314283; IDA PMID:19880420; IMP PMID:23453807
- TRADD (TNFRSF1A associated via death domain): acts upstream of or within, IDA PMID:31390091 | involved in, IEP PMID:12761501; TAS PMID:18309324; IEA
- PELI1: involved in, TAS
- LITAF: involved in, HMP PMID:12761501
- FADD (Fas associated via death domain): involved in, IEP PMID:12761501
- TRIM52: involved in, IDA PMID:27667714; IDA PMID:28073078
- CD74: involved in, IDA PMID:24942581
- RIPK1: involved in, IMP PMID:10521396; IEP PMID:12761501; IDA PMID:17389591; IEA
- BIRC3: involved in, TAS PMID:20651737; IEA
- ZDHHC17: involved in, HMP PMID:12761501
- RBCK1: involved in, IDA PMID:19136968; IDA PMID:21455173; IBA; IEA
- VAPA (VAMP associated protein A): involved in, HMP PMID:12761501
- MYD88: involved in, IEP PMID:12761501; IEA
- CXXC5 (CXXC finger protein 5): involved in, HMP PMID:12761501
- CFLAR (CASP8 and FADD like apoptosis regulator): involved in, IEP PMID:12761501
- CX3CL1: involved in, IGI with UniProtKB:P35411 (occurs in hippocampal neuron; part of chemokine-mediated signaling pathway) PMID:10869418; ISS (occurs in aortic smooth muscle cell; part of G protein-coupled receptor signaling pathway)
- PLK2: involved in, HMP PMID:12761501
- TRIM5: involved in, IMP PMID:21512573; IDA PMID:23077300; IBA
- ECT2: involved in, HMP PMID:12761501
- TBK1: involved in, IEP PMID:12761501; IEA
- MAVS: involved in, HMP PMID:12761501; IDA PMID:16127453
- CUL1: involved in, IDA PMID:10644755
- PARP1: involved in, IDA PMID:22464733
- ROR1: involved in, IMP PMID:27162350; IBA
- HMOX1: involved in, HMP PMID:12761501
- GOLT1B: involved in, HMP PMID:12761501
- CAMK2A: involved in, IMP PMID:17052756
- TRAF5: involved in, IMP PMID:12296995; IEP PMID:12761501; IMP PMID:15121867; IEA
- ILK: involved in, IMP (occurs in corneal epithelial cell; happens during tumor necrosis factor-mediated signaling pathway) PMID:21343177
- SECTM1: involved in, HMP PMID:12761501
- S100A4: involved in, IDA PMID:15033494; IBA
- PYCARD: involved in, IDA PMID:12656673
- PSMA6: involved in, IMP PMID:16845397
- CAV1: involved in, IMP PMID:23319823
- TIRAP: involved in, IMP PMID:19509286; IMP PMID:24275656; IBA
- INSR: involved in, IGI with INS (occurs in aortic smooth muscle cell; part of insulin receptor signaling pathway) PMID:19727662
- PINK1: involved in, IDA PMID:19880420
- IRAK4: acts upstream of or within, IMP PMID:22158417 | involved in, IBA
- TAB3 (TGF-beta activated kinase 1 (MAP3K7) binding protein 3): involved in, IDA PMID:15327770; IDA (part of defense response to bacterium) PMID:18079694; IDA PMID:22158122; IMP PMID:23487264; 1 more
- SHARPIN: involved in, IDA PMID:21455173; IBA; IEA
- UBE2N: involved in, IMP PMID:16129784
- NOD1: acts upstream of or within, IDA PMID:10329646 | involved in, IDA PMID:12791997; IBA; IEA
- HSPA1A: involved in, IMP (happens during response to muramyl dipeptide; occurs in colon epithelial cell; happens during cellular response to tumor necrosis factor) PMID:24790089; IEA
- TNFSF10: involved in, IEP PMID:12761501; IBA
- FLOT2: involved in, IMP PMID:23319823
- ECM1: involved in, HMP PMID:12761501
- TNFRSF11A: involved in, IMP (part of tumor necrosis factor-mediated signaling pathway) PMID:12296995
- CD36: involved in, IGI with TLR4, APP, TLR6 PMID:20037584; IGI with TLR4, TLR6 (occurs in macrophage; positively regulates leukocyte activation involved in inflammatory response; part of cellular response to low-density lipoprotein particle stimulus) PMID:20037584
- SHISA5: involved in, HMP PMID:12761501
- CANT1 (calcium activated nucleotidase 1): involved in, HMP PMID:12761501
- EDA: involved in, IDA PMID:11039935; IBA; IEA
- CLEC7A: involved in, ISS
- TNF (tumor necrosis factor): involved in, IDA PMID:11374864; IDA (part of tumor necrosis factor-mediated signaling pathway) PMID:15310755; IDA PMID:16280327; IDA PMID:16611992; 10 more
- GJA1: involved in, HMP PMID:12761501
- TLR2 (toll like receptor 2): involved in, IDA PMID:19740627
- CCL21: involved in, IDA PMID:15059845
- HTR2B: involved in, IEP PMID:12761501
- CARD11: involved in, IMP PMID:12154360; ISS; IBA; IEA
- RELA: involved in, IEP PMID:12761501; IEA
- TRIM22: involved in, IDA PMID:23077300; IBA
- MUL1: involved in, HMP PMID:12761501
- TIFA: involved in, IDA PMID:15492226; IDA PMID:26068852; IDA PMID:28222186; IDA PMID:28877472; 4 more

Genes annotated directly: involved in, IBA (9):
- IRAK3 (interleukin 1 receptor associated kinase 3)
- LTB (lymphotoxin beta)
- TNFSF15 (TNF superfamily member 15)
- UNQ5830/PRO19650/PRO19816
- LTA (lymphotoxin alpha)
- CD40LG (CD40 ligand)
- CARD14 (caspase recruitment domain family member 14)
- IRAK2 (interleukin 1 receptor associated kinase 2)
- CARD10 (caspase recruitment domain family member 10)

Genes annotated directly: involved in, ISS; IEA (9):
- CLEC6A (C-type lectin domain containing 6A)
- DAB2IP (DAB2 interacting protein)
- DDX1 (DEAD-box helicase 1)
- DDX21 (DExD-box helicase 21)
- DHX36 (DEAH-box helicase 36)
- LRRC19 (leucine rich repeat containing 19)
- PRKCB (protein kinase C beta)
- TERF2IP (TERF2 interacting protein)
- TRAF1 (TNF receptor associated factor 1)

Genes annotated directly: involved in, IEA (8):
AJUBA, CLEC4D, CTH, EDAR, IRF3, LURAP1L, TIFAB, TNFRSF19

Complexes and other annotated entities (9):
- Interleukin-1 alpha-membrane-bound receptor type 1 complex: involved in, NAS PMID:33482337
- TRAF6-TIFA E3 ubiquitin ligase complex: involved in, IDA PMID:15492226
- TRAF2-TIFA E3 ubiquitin ligase complex: involved in, IDA PMID:29581234
- TNFSF14-LTBR receptor complex: involved in, NAS PMID:34445397
- Interleukin-1 beta ligand-soluble receptor type 1 complex: involved in, IDA PMID:10383454
- Interleukin-1 alpha-soluble receptor type 1 complex: involved in, NAS PMID:33482337
- Precursor interleukin-1 alpha-membrane-bound receptor type 1 complex: involved in, NAS PMID:33482337
- Interleukin-1 beta ligand-membrane bound receptor type 1 complex: involved in, IDA PMID:10383454
- Precursor interleukin-1 alpha-soluble receptor type 1 complex: involved in, NAS PMID:33482337
